Organism: Mus musculus
Source: Enrichr library miRTarBase 2017
Set type: experimentally supported targets of a microRNA
Resource: http://mirtarbase.mbc.nctu.edu.tw/

Genes (22):
Prc1, Pnpla3, Scml4, Polr2l, Fundc2, Mfsd2b, Yme1l1, Loxl2, Mrpl43, Foxr1, Dync2i2, Acer3, Moap1, Pbld1, Oip5, Vwa7, Gla, Stxbp2, Tspan18, Tceal8, Rab11fip1, Cxcr2

Gene set: mmu-miR-3066-5p
